# PMC2575905__F1

Organism: Homo sapiens
Source: Harmonizome dataset PFOCR Pathway Figure Associations 2023
Set type: pathway

Current concepts of the amino acid signaling pathway leading to protein synthesis (Pathway Figure Optical Character Recognition, )

Genes (8):
EEF2K, EIF4E, IRS1, IRS2, MTOR, RHEB, TSC1, TSC2

Study: PMC2575905
Link: https://pfocr.wikipathways.org/figures/PMC2575905__F1.html
